Relations of Homo sapiens COMMD4 in MSigDB transcription factor motif sets, through Pathway Commons

COMMD4 has its expression controlled by SP1.